# maple syrup urine disease type II

Organism: Mus musculus
Source: Alliance of Genome Resources disease annotations
Evidence codes: IEA electronic annotation; TAS traceable author statement

A maple syrup urine disease that has material basis in homozygous or compound heterozygous mutation in the DBT gene, which encodes a subunit of the branched-chain alpha-keto acid dehydrogenase complex (BCKDC), on chromosome 1p21.

Associated genes (1):
- Dbt (dihydrolipoamide branched chain transacylase E2): implicated, TAS (Dbt<tm1Geh>) PMID:16579849 | implicated via orthology, IEA based on DBT (Hsa)

Identifier: DOID:0061207
Synonyms: DBT-RELATED DISORDER; Intermediate Maple Syrup Urine Disease Type 2; Maple Syrup Urine Disease, Type 2; MSUD2
Parent terms: is a autosomal recessive disease; is a maple syrup urine disease
